# UUGGUCU

Organism: Arabidopsis thaliana
Source: miEAA, miRBase Seed family mature

microRNAs (1):
ath-miR8184
